negative regulation of blood vessel endothelial cell migration
Homo sapiens, miEAA, miRPathDB GO Biological process mature

microRNAs (20):
hsa-miR-146a-5p, hsa-miR-128-1-5p, hsa-miR-296-5p, hsa-miR-30c-5p, hsa-miR-138-1-3p, hsa-miR-133b, hsa-miR-138-5p, hsa-miR-2278, hsa-miR-1277-3p, hsa-miR-130a-3p, hsa-miR-155-5p, hsa-miR-199a-3p, hsa-miR-30b-5p, hsa-miR-152-3p, hsa-miR-31-5p, hsa-miR-200c-3p, hsa-miR-144-3p, hsa-miR-140-5p, hsa-miR-133a-5p, hsa-miR-30a-3p
